Organism: Homo sapiens
Source: DisGeNET, all sources
Class: Pathologic Function

Score 0.1 to 0.3 (62):
ARVCF, COMT, DNAH5, DRC4, GP1BB, LAMA2, OCRL, PAX3, PLEC, RPGR, RREB1, SPAG1, STAT3, TBX1, TSC1, TSC2, HIRA, UFD1, CXCR4, OFD1, DNAH11, SEC24C, CCNO, FBLN5, DNAAF11,
DNAH1, DNAI1, STK36, EFEMP2, NME8, ZMYND10, RIPK4, HYDIN, DNAAF5, CCDC40, ODAD2, DNAAF2, CFAP298, DNAI2, ODAD4, DNAL1, RSPH3, CFAP300, DRC2, RSPH1, DRC1, ODAD1, LRRC56, ODAD3, DNAAF1,
DNAAF6, DNAAF4, JMJD1C, RSPH9, GAS2L2, CCDC39, MCIDAS, RSPH4A, DNAAF3, NHLRC2, DNAJB13, DNAAF19

Disease: Atelectasis
UMLS: C0004144
